TCF7 (transcription factor 7)
Homo sapiens, ChEA3 tissue library, upper GI

Content: genes co-expressed with the factor in samples of this tissue

Co-expressed genes (300):
PYY AC009313.2 RP11-267M23.7 RP11-505K1.1 KATNBL1P2 HORMAD2 UCMA UBE2FP3 DRD4 SLC22A8 QRICH2 HEATR4 CCER2 PDE6G TNNI3 CTD-2562G15.2 FAM167B AC007325.2 PCDHGB8P USP36 CALM1P1 RP11-104G3.7 RHEBP1 PRLR RP11-460I13.6
ANGPT2 HGD TAF7L RPL13AP5 PSG5 ZNF585B KCNH8 PMS2P5 TMPRSS5 RPL24P7 HSBP1L1 CYCSP52 OR10A5 RPL30P5 CTB-47B11.1 LRG1 VPS26BP1 SNHG33 GEMIN7 ACTL11P PPY ATPAF2 ZNF30 MRPL55 FKBP6
KNDC1 KAAG1 SYTL1 RP11-3B12.4 XKRX ZBTB44 RPL39P28 HMGB1P9 ATP1B1P1 CORIN SLC25A53 ZNF878 SP5 EGFL6 LRRC73 TMEM105 TAF13 CD8B ADRB1 PPWD1 ATF7IP2 SSX6P CTD-2282P23.1 FZD9 TRIM68
CALCR ZNF863P HTR5A MTND5P24 CSPG4P12 RPS15AP36 NOL8P1 POLRMTP1 MAEL SELENOT RP11-567G24.1 RPL7P57 ARHGAP8 RBM46 HNRNPA1P43 FAM27D1 POU2F1 RP11-61G24.1 ZNF850 PCDHB11 OGFOD3 PBOV1 SCML2P1 PLAAT5 LCN10
PPP3R2 ERBB3 PNRC2P1 RP11-760D2.7 RNF208 LMTK1 RP11-195B21.3 RP11-972K6.1 SLC19A1 IGHV3-13 NETO1 AP000654.5 DNAH8 PARP3 FGF20 RP5-1119A7.11 NACAP8 RNF183 FKBP4P6 YME1L1P1 HSPBAP1 DYNLL1P3 RP5-972B16.2 RP11-261C10.8 BDH2P1
SH3KBP1 THAP3 RP11-318G8.2 RP11-231C18.3 DNAJC19P9 ASIP CTD-2192J16.24 RP11-760D2.13 AC008155.1 RP11-1217F2.9 ESM1 KLHL26 PGAM4 AC005281.1 CTAGE9 TM2D1 TNFSF15 LIPJ AC092155.1 SH3BGR DYNLT2 SLC17A5 RP11-320L11.2 PLAAT3 IGSF11
RESF1 MAGI1 AK3 RAB43P1 SFRP2 BORCS8-MEF2B CLEC4G USP44 PCDHGC5 RP11-347J14.4 DCBLD1 CALB2 KCTD8 GPR61 RNF139 ZC3H11B IGF2 RUNX1 CH507-9B2.1 ARHGAP45 RP11-529J17.3 POPDC2 SPATA25 YWHAZP3 OPRD1
HACD3 NUBP2 AXIN2 IDO2 TTC32 SUDS3P1 KLC3 TNFSF12-TNFSF13 DYDC1 RFFL ELF1 CHIA RPL35AP31 ANXA2R CYP2J2 TPD52 PRRG1 SLC35F5 RP11-690G19.4 KRT8P39 MTCO3P22 CTD-2013N17.1 USP50 TRAPPC11 SPOCD1
RP11-64B16.2 AICDA BAHCC1 RPL21P42 TNFRSF9 NTRK3 GPATCH8 GTF2IRD1 RP11-849F2.10 FBXL14 MAML2 PARK7 KLHL33 ZDHHC17 HRCT1 LOC102723475 MED17 KIN SLC1A7 HOXD1 NAT14 RPL21P4 B3GALNT1P1 ADA2 GRK5
SCYL1 NT5DC1 TST TMEM130 MITD1 ANAPC1P1 CTD-2651C21.3 SHANK2 TYRP1 CD2AP GOLGA2P11 RP11-115A15.2 BANF1P3 ZNF547 WDR55 CDK18 PI4KAP2 NFATC4 AIDA ROPN1B RP3-354N19.3 ARSL BACE2 EDARADD ZNF285
NAGK INSRR HSPB9 LGI2 ZNF497 TMEM63A RASEF HAPLN1 CELP CTD-3148I10.9 IGHVII-20-3 KIAA1755 PLEKHA4 SFXN5 FARP1 NRROS FLRT2 HMGN2P4 ITGAD IRX5 GOLGA8J PAQR8 RP11-544O24.2 IFT46 AC009120.3
ELK1 CCDC158 MR1 HPS5 RPL5P28 C9orf153 WBP11 SLC39A6 MRPS18A RP11-641C17.2 SDHC ZNF610 TAF5L TSLP AD000091.3 CH17-472G23.2 OPN1SW MGAT4A FLT3LG ACKR4 HACL2 TLR5 IGHV3-66 GPX2 ZC2HC1C
